# JNK cascade

Organism: Gallus gallus
Source: Gene Ontology annotations
Aspect: biological process
Evidence codes: IBA biological aspect of ancestor; IEA electronic annotation; ISS sequence or structural similarity

A MAPK cascade containing at least the JNK (MAPK8) MAP kinase. It starts with the activation of JUN3K (a MAPK3K), which activates JNKK a MAP2K), which in turn activates JNK. The cascade can also contain an additional tier: the upstream MAP4K. The kinases in each tier phosphorylate and activate the kinases in the downstream tier. The JNK cascade is activated by stress signals, as well as by G protein-coupled receptors, growth factors, and cytokines, and results in cellular responses such as cell proliferation, cell differentiation, apoptosis and inflammation.

Genes annotated directly (4):
- MAPK9 (mitogen-activated protein kinase 9): involved in, ISS; IBA
- MAP3K12 (mitogen-activated protein kinase kinase kinase 12): involved in, IBA; IEA
- MAP3K13 (mitogen-activated protein kinase kinase kinase 13): involved in, IBA; IEA
- MAP3K5 (mitogen-activated protein kinase kinase kinase 5): involved in, IBA; IEA

Genes annotated directly: involved in, IEA (8):
A0A8V0XAB0, ATF2, JUN, LOC107055388, LRRK2, MAP3K20, NFKB1, TLR3

Genes annotated directly: involved in, IBA (7):
- MAPK8IP1 (mitogen-activated protein kinase 8 interacting protein 1)
- MAP3K6 (mitogen-activated protein kinase kinase kinase 6)
- MAPK8 (mitogen-activated protein kinase 8)
- MAP3K15 (mitogen-activated protein kinase kinase kinase 15)
- MAP3K19 (mitogen-activated protein kinase kinase kinase 19)
- MAPK10 (mitogen-activated protein kinase 10)
- MAP3K2 (mitogen-activated protein kinase kinase kinase 2)

Identifier: GO:0007254
Synonyms: c-Jun N-terminal kinase cascade; MAPK8 cascade
Parent terms: is a MAPK cascade
